# abnormal spleen primary b follicle morphology

Organism: Mus musculus (genes given as human orthologs)
Source: Harmonizome dataset MPO Gene-Phenotype Associations
Set type: phenotype
Association: gene-phenotype associations from phenotyping studies of knockout mice
Measurement: association by various assays depending on phenotype

any structural anomaly of the nodules of small undifferentiated B lymphocytes and follicular dendritic cells located in the spleen white pulp (Mammalian Phenotype Ontology, MP_0008471)

Genes (7):
- CXCR5 (C-X-C motif chemokine receptor 5)
- IFNB1 (interferon beta 1)
- MAP3K14 (mitogen-activated protein kinase kinase kinase 14)
- NFKB2 (nuclear factor kappa B subunit 2)
- NKX2-3 (NK2 homeobox 3)
- TNF (tumor necrosis factor)
- TNFRSF13B (TNF receptor superfamily member 13B)

Link: http://www.informatics.jax.org/searches/Phat.cgi?id=MP:0008471
